Organism: Mus musculus
Source: CellMarker 2.0
Tissue: Primary visual cortex
Condition: normal

Marker genes (3):
- Bnc2 (basonuclin zinc finger protein 2): experiment (PMID 35063073)
- Slc47a1 (solute carrier family 47, member 1): experiment (PMID 35063073)
- Slc6a13 (solute carrier family 6 (neurotransmitter transporter, GABA), member 13): experiment (PMID 35063073)

Cell type: Leptomeningeal cell, Primary visual cortex
Papers: Vision-dependent specification of cell types and function in the developing cortex. Cell 2022 (PMID 35063073)
